FOXF1 (forkhead box F1)
Homo sapiens, ChEA3 tissue library, endocrine glands

Content: genes co-expressed with the factor in samples of this tissue

Co-expressed genes (300):
EZHIP, GAPDHP32, RP11-458F8.3, FRG1GP, RP11-50D9.1, CCDC121, LGALS14, SLC25A14P1, AK4P6, STRA8, OTX2, SEPTIN10P1, AC016712.2, RP11-726G23.12, CCL3L1, RP1-321E8.5, CTD-2132H18.5, TLK2P1, KRT18P25, KRT18P16, NUCKS1P1, RP11-292B8.2, ZSCAN5B, KRT18P46, TRIM60P13,
OR2R1P, IRX5, KRT16P3, TPTE2P3, RP11-67P15.1, THAP8, AC005255.5, ST13P2, SPINK2, CYCSP45, RP11-123C21.2, CLEC14A, KRT18P65, APOOP5, TEX14, ZNF723, THAP11, GCKR, KRT18P38, KRT18P55, UPF3B, RBM46, ATF4P3, MEIOB, RPL21P119,
OSBPL5, RPL21P10, FABP5P11, ACY3, MXRA5Y, KLF17, CCL3, WHR1B, AC092718.1, HMGB1P21, MANEAL, ATP6V0A4, PAGR1, LARS2, IGSF5, ST13P18, RP11-188I24.1, ZC2HC1B, CLPS, NUDT18, SPDL1, MTND5P13, ENO1P1, ZSCAN4, RPS24P8,
SPANXN1, FAM193A, SMARCAL1, TAF12, RGR, BIK, SIM2, CEP63, ZP1, RP11-1396O13.2, REC8, RP11-346D6.4, PSMC1P11, RPL17P44, AC138645.2, CTNNA2, NECAB1, XAGE5, ABHD10, DAZL, PSMA8, RPL31P61, MTND4P6, CDHR2, PKD2L2,
ZNF735, UTF1, RPL7AP64, FDX1P1, NFATC2IP, AC073900.4, AC006116.27, DENND10P1, SEC11B, CLDN18, KLHL32, SLC18B1, CTH, MAGEH1, EHMT2, TCEAL5, ANP32BP1, C19orf38, RP11-365F18.3, KHDC3L, CARD10, S100PBP, WASH7P, EXOC1, OR6K1P,
RPL34P1, VN1R1, GPAT2, ANKRD18CP, GRIN3B, SF3A1, FCRL1, SPATA3, SHLD2P3, GRIP1, UTP14A, SNAP91, NOP16, RP11-543P15.1, BLOC1S1, ZMYND10, ADGRD2, MUC21, NDE1P2, OR13I1P, DNAH12, PLEKHD1, CEP19, NDST4, RP5-1056L3.3,
GPR153, RP11-254G11.1, GS1-393G12.13, ANKRD30BP2, SLC19A4P, ZBED3, CEP164, DAW1, COX7A2L, RP11-77H9.1, FAM120C, DNAJB5P1, MARCHF8, RP11-151F5.2, SHLD2P1, RHEBL1, USP49, SEMA4F, ERVFRD-1, YPEL1, RP1-273G13.1, KCND1, GRB14, IL1RAPL1, GPR21,
TEX11, CCL3L3, RNF168, CPEB3, PDCD4, DDO, RP3-403A15.1, PDIA3P1, RP11-312J18.5, DRC12, NKAIN3, PLEKHA8P1, PDLIM2, PRSS36, H2BC1, ZNF439, RPL12P13, B3GAT2, BTN2A3P, RNF113B, SMARCD3, MTND4P13, RP11-566K19.12, AGPAT5, LRRC4C,
RFWD3, TEKT3, SLC7A3, RP11-350G24.2, BAG1, DDX60, TUBB8, CNTN5, CACFD1, CDX1, FFAR1, AC091493.1, SUFU, RPL13AP2, FUT6, AC007325.1, PLEKHS1, STK33P1, OOEP, FAM222B, FOXG1, RP11-44M6.3, CTD-2651B20.5, SLC25A33, TBX21,
TMEM17, SPATA1, TRIM71, RP11-617J18.1, RUMY2, AC079834.1, OGG1, RP11-1016B18.1, MYO3B, AC026271.5, YBX2, NLRP14, RAD9A, DPPA3, RP11-64B16.2, DDX43, RBM42, TADA2A, P2RX3, RPL23AP15, SLC52A1, BUB3P1, C1QTNF2, PPARA, SV2C,
BUB1B, CLVS1, RPAP3, MKRN3, ACADM, PCDHGB6, GPR35, BTBD7P1, ATP8B3, ITPRIPL1, DPEP1, NOB1, AL365202.1, CD200, RP4-800G7.2, WHR1, HROB, VSX2, HLA-DQB2, SPINK9, RAD51, HDDC3, ANKRD19P, FZD7, BNIP2,
LENG9, ENAM, HFM1, OGFOD3, MPV17L2, EID1, RP11-333E13.4, METTL15, TGIF2, C8orf34, UBXN1, LMOD3, SPATA4, USP9YP3, TMEM265, SERP1, TPH1, CNBP, SAP30, MAFF, SHROOM1, SCGB2A2, ART4, HOXC6, SLC35B4
